# TMEM110-MUSTN1

Organism: Homo sapiens
Source: miEAA, NPInter mature

microRNAs (13):
- hsa-miR-331-3p
- hsa-miR-493-5p
- hsa-miR-22-3p
- hsa-miR-133b
- hsa-miR-1306-3p
- hsa-miR-10a-3p
- hsa-miR-378h
- hsa-miR-27b-3p
- hsa-miR-25-3p
- hsa-miR-506-3p
- hsa-miR-339-5p
- hsa-miR-149-3p
- hsa-miR-431-5p
